# syndactyly type 1

Organism: Rattus norvegicus
Source: Alliance of Genome Resources disease annotations
Evidence codes: IEA electronic annotation

A syndactyly characterized by complete or partial webbing between the third and fourth fingers and/or the second and third toes that has material basis in heterozygous duplication of a region of chromosome 2q34-q36.

Associated genes (1):
- Ihh (Indian hedgehog signaling molecule): implicated via orthology, IEA based on IHH (Hsa)

Identifier: DOID:0111816
Synonyms: CHROMOSOME 2q35 DUPLICATION SYNDROME; SD1; SDTY1; syndactyly type 1, with or without craniosynostosis; syndactyly type I; zygodactyly 2
Parent terms: is a autosomal dominant disease; is a chromosomal duplication syndrome; is a syndactyly
